# Total ophthalmoplegia

Organism: Homo sapiens
Source: Human Phenotype Ontology gene annotations

Paralysis of both the extrinsic and intrinsic ocular muscles.

Genes with this phenotype in their diseases (8):
- POLG (DNA polymerase gamma, catalytic subunit): progressive external ophthalmoplegia with mitochondrial DNA deletions, autosomal dominant 1 (OMIM:157640, 1/2)
- NTNG1 (netrin G1): Atypical Rett syndrome (ORPHA:3095)
- GABBR2 (gamma-aminobutyric acid type B receptor subunit 2): Atypical Rett syndrome (ORPHA:3095)
- CDKL5 (cyclin dependent kinase like 5): Atypical Rett syndrome (ORPHA:3095)
- TMEM67 (transmembrane protein 67): RHYNS Syndrome (OMIM:602152, 1/1)
- SMC1A (structural maintenance of chromosomes 1A): Atypical Rett syndrome (ORPHA:3095)
- MECP2 (methyl-CpG binding protein 2): Atypical Rett syndrome (ORPHA:3095)
- GRIN1 (glutamate ionotropic receptor NMDA type subunit 1): Bilateral generalized polymicrogyria (ORPHA:208447, occasional)

Identifier: HP:0007824
Synonyms: Complete ophthalmoplegia; Global paralysis of gaze; Total internal and external ophthalmoplegia
Parent terms: is a Ophthalmoplegia
